POU5F2 (POU domain class 5, transcription factor 2)
Homo sapiens, ChEA3 tissue library, cervix

Content: genes co-expressed with the factor in samples of this tissue

Co-expressed genes (300):
INTU, CCDC122, FAM228B, FBXL20, OPHN1, CCDC144A, SPATA6L, CFLAR, CFAP69, NXNL2, C2CD3, ZNF471, MAB21L3, GOSR1, INO80C, SFT2D2, GALR1, ATP10B, CYB5R4, FGF13, RGPD5, ORC6, NOPCHAP1, TOGARAM2, SFXN2,
YAF2, RP11-176H8.1, AGO3, LDHAL6CP, FRK, RP11-386I23.1, RPAP2, VPS13B, CEP43, RPS6KA5, ORC4, TMEM192, SOD2, SMG1P4, HSD17B2, HSPBAP1, UNC80, DDHD1, SCAI, ZNF37BP, SULT1B1, N4BP2L2, ARID2, METTL21A, ZNF562,
ADAMTSL3, SLC6A20, ANKRD36B, TBC1D8B, ATG7, BLOC1S6, MPV17L, POTEC, CCDC169, MIPOL1, NAIP, ARID1B, AP4S1, GPR155, ALG11, PCDHA4, EFHC1, ERVW-1, HELLS, OLA1P3, LINC02210, KYNU, SMG1P3, ATAD2B, TMEM45A,
EFCAB3, VTI1A, ARHGAP26, SHPRH, SMG1, LRRTM2, RP11-173G21.1, ZNF774, GK5, KIAA1328, CYB5R5, RP11-767L7.1, CCDC144BP, KMT2C, RP11-420K10.1, HINFP, SMAD2, RALGAPA1, RP11-1264N5.1, SMG1P1, AVL9, TMEM236, WTIP, CFAP221, AP000563.2,
NABP1, HLA-DQA1, KIR3DX1, ESYT3, CLN5, MORC4, RP11-98J23.1, ADAM32, ANKRD36C, RANBP17, TAS2R18P, DOCK5, RP11-124L9.2, FAM227A, KLRD1, TRAPPC3L, CYSLTR1, CCDC90B, WI2-88277B6.1, POLR2J3, ACBD7, PANK2, TIGD1, AP002962.1, ANKRD36BP2,
CHD2, SCAND2P, ZNG1A, CAPS, SLC25A16, FAM241A, COL10A1, TAS2R30, INSYN2A, C12orf76, GADL1, EDRF1, RABGAP1L, RP11-39E3.4, AP004289.1, RP11-453N18.1, A1BG, RP11-437B10.1, AACS, AP000347.2, MTHFD1P1, TYRO3P, KPNA5, ZNF814, CLASP2,
HERC4, ANGPT2, MEGF11, DDX18P5, CHCHD4P5, RP1-154J13.3, ZNF7, TMEM182, MTBP, GAPDHP39, AC016549.1, ETF1P2, MYLK3, VPS8, FTO, ZNF431, B4GALNT2, NDUFA9P1, ACSM2A, PINLYP, CYP3A5, OMG, HERC2P9, CTD-2522E6.4, TM2D3,
RP11-974F13.5, RP11-124L9.1, TTC7B, SECISBP2, ZNF224, MTRFR, RNF113B, PKD1L2, RP11-307A17.2, OR13K1P, MRNIP, MMS22L, ATM, PRDM5, RCC2P4, SYNE2, RP11-470B22.1, ASTN2, ITK, ZNF26, ZNG1F, BBIP1, WDPCP, TPST2P1, AP000769.1,
RP11-820K3.4, RPL7L1P2, KCNV1, UNC13C, AC018463.4, SZT2, MAP3K15, RP3-363L9.1, GPR135, SCAF11, PDHA1P1, TECRL, ZNF557, CLK4, ANKRD36, VPS26BP1, APOL4, RP11-848G14.5, CEP83, PABPC1P11, BBS5, DDX18P1, MAPKAPK5, B3GAT1, GLB1L3,
PLEKHA1, DUTP2, KIF6, RP11-288K12.1, ZNF225, CLDN18, RP11-680L20.1, SLC35E3, LTO1, PHLPP2, TNPO1P1, CPLANE1, DOC2A, LRP2BP, RNF115, TCTN1, KANSL1, CHD1, CLIP1, RP11-22B10.3, ZNF382, PSMD10P1, SNX18P10, PCNT, MTO1,
USP4, ERVFRD-1, INPP5B, MARK2P8, PEX26, MDN1, RALGAPA2, OMD, POLQ, RPAIN, PPIP5K2, PCNX1, XRN1, KNOP1P2, OR7A19P, RBM22P4, RP11-365D9.1, ZNG1E, ZCCHC8, BCL2L11, RP11-39E3.5, HELB, NRDE2, GS1-124K5.2, ABCA5,
ADH4, ADGRD2, NRIP2, C6orf163, RILPL2, RP11-75A9.3, L3MBTL1, CRLF3, WDR27, KDM5A, CTD-2311M21.2, GUSBP3, AC005042.2, RUFY2, CEP192, SREK1, AP004290.1, CEP76, MDM4, PGBD2, GPATCH2L, ZNF788P, IRGQ, TMEM212, RP11-438N5.2
